# phosphoenolpyruvate carboxylase activity

Organism: Arabidopsis thaliana
Source: Gene Ontology annotations
Aspect: molecular function
Evidence codes: IBA biological aspect of ancestor; IDA direct assay; IEA electronic annotation; ISS sequence or structural similarity

Catalysis of the reaction: phosphate + oxaloacetate = phosphoenolpyruvate + HCO3-.

Genes annotated directly (4):
- PPC1 (phosphoenolpyruvate carboxylase 1): enables, IDA PMID:19228119; IDA PMID:25588735; IEA; IBA
- PPC2 (phosphoenolpyruvate carboxylase 2): enables, IDA PMID:25588735; IEA; IBA
- PPC3 (phosphoenolpyruvate carboxylase 3): enables, IDA PMID:17894783; IEA; IBA
- PPC4 (phosphoenolpyruvate carboxylase 4): enables, ISS PMID:12805623

Shown not to apply (1):
- PPC4 : enables, IDA PMID:17894783

Identifier: GO:0008964
Parent terms: is a phosphoenolpyruvate carboxykinase activity
